# rno-miR-29b

Organism: Rattus norvegicus
Source: miRecords validated targets

Validated targets (1):
- Col1a1 (collagen type I alpha 1 chain): PMID 21769867
